# PD-L1

Organism: Homo sapiens
Source: miEAA, NPInter mature

microRNAs (2):
- hsa-miR-15a-5p
- hsa-miR-16-1-3p
